Disease: early-onset vitamin B6-dependent epilepsy 4
Species: Homo sapiens
Database: Alliance of Genome Resources disease annotations
Description: A pyridoxine-dependent epilepsy that has material basis in homozygous or compound heterozygous mutation in the ALDH7A1 gene on chromosome 5q23.2.
Identifier: DOID:0070519
Synonyms: AASA dehydrogenase deficiency; antiquitin deficiency; EPEO4; EPILEPSY, EARLY-ONSET, 4, VITAMIN B6-DEPENDENT; PDE-ALDH7A1
Parent terms: is a pyridoxine-dependent epilepsy
Evidence codes: IAGP association of genotype and phenotype

Associated genes (1):
- ALDH7A1 (aldehyde dehydrogenase 7 family member A1): implicated, IAGP
